ZNF98 human tf ARCHS4 coexpression
Homo sapiens, Enrichr library ARCHS4 TFs Coexp

Set type: genes whose expression correlates most with the named gene across public RNA-seq samples
Resource: http://amp.pharm.mssm.edu/archs4

Genes (299):
ABRAXAS1, AC007326.1, AC009302.2, AC016577.1, AC019070.1, AC022182.2, AC073333.1, AC109486.1, ACOXL, ACTG1P19, ACTP1, ADNP, AF111168.1, AGGF1P8, AL365202.1, AP003068.18, ATAD2B, ATL2, BLZF1, BRDT, BZW2, C2orf69, C9orf153, CCDC148, CCDC15,
CCDC171, CCDC60, CCDC87, CCL15, CD164, CEP152, CEP20, CEP70, CEP95, CHEK2, CHP1, CLCN3P1, CLDN10, CLIP1, CLPSL1, COMMD2, COPS3, COX6C, CPAP, CPEB1, CSTL1, CTC-260E6.9, CTC-559E9.13, CTD-2325A15.3, CTD-3018O17.6,
CTTN, CUL5, CYP51A1P1, DAAM1, DCLRE1C, DENND10P1, DHX40P1, DNAJB7, DPPA2, EARS2, EEF1A1P2, EIF4E, ELP2, ENAM, ERV3-1, EYA3, FADS6, FAM151B, FAM153B, FAM162B, FAM221A, FAXC, FBXW11P1, FDPSP7, FGF14,
FGF4, FICD, FRG1JP, FRMD5, FSBP, FUT1, FYTTD1, GALR1, GAPDHP14, GAPDHP25, GAPDHP58, GAPDHP76, GARIN1B, GGNBP1, GLUD2, GPBP1, GPHA2, GSTZ1, GTF2IP7, GTPBP8, GUSBP1, HAUS8, HCAR1, HNRNPA1P19, HOMER1,
HSPD1P1, HSPD1P5, IFT88, IGFL4, ING3, IPO5P1, JAM2, KAT7, KHDC1L, KHDC3L, KIAA0232, KIAA0319, LRRC37A14P, LRRC37A4P, LSM12, LUZP4, LYRM2, LZTFL1, MED4, MEI4, MEIOC, MLNR, MPHOSPH9, MRPS7, MTCYBP3,
MYCBPAP, MYO15A, NAALADL2, NANOG, NEK1, NFIA, NGDN, NHS, NPFFR1, NRIP1, OAZ3, PAN2, PARP11, PARP4P1, PDXDC2P, PDZD9, PHB1P9, PMS1, POGLUT1, POTEB, PPAT, PPP2R3A, PPT1, PPWD1, PRAMEF17,
PRDM14, PRELID3A, PTX4, R3HDM2, RAD17P1, RAD54B, RAET1K, RASGEF1B, RBFA, RDH8, REV1, RIF1, RIOK1, RMP64, RNF17, RNLS, RP1-102G20.2, RP1-206D15.5, RP1-261D10.1, RP11-1217F2.22, RP11-14I17.1, RP11-159F24.2, RP11-241J12.3, RP11-306K13.1, RP11-312B8.2,
RP11-315D13.1, RP11-320P11.1, RP11-333E13.4, RP11-401N16.2, RP11-403F21.4, RP11-427P5.3, RP11-455G16.1, RP11-460G11.2, RP11-478H16.1, RP11-525G12.1, RP11-574K11.27, RP11-579O24.1, RP11-608O8.2, RP11-613C6.4, RP11-641C17.3, RP11-680H20.1, RP11-72B4.2, RP5-1000K24.2, RP5-882O7.4, RPL18P10, RPL21P47, RPS26P43, RPS6KC1, RTKN2, SBNO1,
SENP2, SENP5, SH2D6, SLC25A27, SLC30A2, SLIRP-OT1, SMG8, SMIM11B, SNX31, SPATA31A7, SPATA31C1, SPATA6L, SPCS1, SPCS2P1, SPDYA, SPMIP9, SRSF3, SRSF6, SRSF7, STRC, STRCP1, SUMO2P6, SUZ12P1, SYNJ2BP-COX16, TAF1B,
TAS2R12P, TCEAL1, TDG, TDRKH, TEX14, TGIF2, TM4SF4, TMED7, TMEM18, TMEM68, TMT1B, TRIM60, TTC34, TTC3P1, TTR, TUBBP10, TVP23A, TYW3, UBA3, UBA52P7, UBAP2, UBE2Q2P2, UBL7, UBTFL11, USP3,
UTP6, VIRMA, VN1R87P, VPS41, VSTM4, WEE1, XRCC6P1, YWHAQP5, ZBED8L, ZC3H11B, ZDHHC15, ZMYND12, ZNF124, ZNF257, ZNF260, ZNF268, ZNF280D, ZNF286A, ZNF286B, ZNF320, ZNF341, ZNF429, ZNF430, ZNF486, ZNF487,
ZNF492, ZNF549, ZNF560, ZNF566, ZNF583, ZNF589, ZNF662, ZNF675, ZNF676, ZNF701, ZNF705EP, ZNF709, ZNF716, ZNF723, ZNF728, ZNF729, ZNF813, ZNF814, ZNF826P, ZNF849P, ZNF850, ZNF880, ZNF90, ZNF99
